pentosyltransferase activity
Dictyostelium discoideum, Gene Ontology annotations

Catalysis of the transfer of a pentosyl group from one compound (donor) to another (acceptor).

Identifier: GO:0016763
Synonyms: transferase activity, transferring pentosyl groups
Parent terms: is a glycosyltransferase activity
Child terms with annotated genes: NAD+ poly-ADP-ribosyltransferase activity (13); amidophosphoribosyltransferase activity (1); nicotinate-nucleotide diphosphorylase (carboxylating) activity (1); orotate phosphoribosyltransferase activity (1); uracil phosphoribosyltransferase activity (1); tRNA-guanosine(34) queuine transglycosylase activity (3); pyrimidine-nucleoside phosphorylase activity (2); xylosyltransferase activity (7); tRNA adenosine(64)-2'-O-ribosylphosphate transferase activity (1); purine phosphoribosyltransferase activity (3); NAD+-protein mono-ADP-ribosyltransferase activity (6)
Aspect: molecular function
Evidence codes: IBA biological aspect of ancestor; IEA electronic annotation

Genes annotated directly (3):
- hprT (hypoxanthine phosphoribosyltransferase): enables, IEA
- qprt (nicotinate-nucleotide diphosphorylase): enables, IEA
- DDB_G0286701 (hypothetical protein): enables, IBA

Further genes annotated to more specific terms (30):
- gnt13 (hypothetical protein)
- gnt12 (hypothetical protein)
- udpA (uridine phosphorylase)
- adprt3 (NAD+ ADP-ribosyltransferase)
- DDB_G0278045 (poly polymerase, catalytic region domain-containing protein)
- DDB_G0287911 (poly polymerase, catalytic region domain-containing protein)
- adprt1B (NAD+ ADP-ribosyltransferase)
- adprt1A (NAD+ ADP-ribosyltransferase)
- purF (phosphoribosylpyrophosphate amidotransferase)
- pyr56 (UMP synthase)
- gnt9 (GlcNAc transferase)
- gnt11 (GlcNAc transferase)
- udpB (uridine phosphorylase)
- pARTf (WWE domain-containing protein)
- aprt (adenine phosphoribosyltransferase)
- gnt15 (hypothetical protein)
- uprt (uracil phosphoribosyltransferase)
- adprt2 (NAD+ ADP-ribosyltransferase)
- DDB_G0274745 (hypothetical protein)
- DDB_G0284015 (BRCT domain-containing protein)
- pARTg (Appr-1-p processing domain-containing protein)
- DDB_G0289141 (BRCT domain-containing protein)
- DDB_G0286613 (14-3-3 family protein)
- DDB_G0275613 (hypothetical protein)
- adprt4 (BRCT domain-containing protein)
- DDB_G0288069 (hypothetical protein)
- qtrt1 (queuine tRNA-ribosyltransferase)
- DDB_G0287985 (hypothetical protein)
- gnt14 (hypothetical protein)
- gnt10 (GlcNAc transferase)
